Disease: Charcot-Marie-Tooth disease type 2B1
Species: Rattus norvegicus
Database: Alliance of Genome Resources disease annotations
Description: A Charcot-Marie-Tooth disease type 2 that has material basis in homozygous mutation in the lamin A/C gene (LMNA) on chromosome 1q22.
Identifier: DOID:0110156
Synonyms: autosomal recessive axonal CMT4C1; autosomal recessive Charcot-Marie-Tooth disease type 2B1; Charcot-Marie-Tooth disease, axonal, autosomal recessive, B1; CHARCOT-MARIE-TOOTH DISEASE, AXONAL, AUTOSOMAL RECESSIVE, TYPE 2B1; Charcot-Marie-Tooth disease, axonal, Type 2B1; Charcot-Marie-Tooth disease, neuronal, Type 2B1
Parent terms: is a Charcot-Marie-Tooth disease type 2; is a autosomal recessive disease; is a Laminopathies
Evidence codes: IEA electronic annotation

Associated genes (1):
- Lmna (lamin A/C): implicated via orthology, IEA based on LMNA (Hsa), Lmna (Mmu)
